Organism: Schizosaccharomyces pombe
Source: Gene Ontology annotations
Aspect: biological process
Evidence codes: IBA biological aspect of ancestor; IEA electronic annotation; NAS non-traceable author statement

Genes annotated directly (6):
- elp1 (elongator subunit Iki3): involved in, NAS PMID:22768388
- elp5 (elongator complex subunit Elp5): involved in, NAS PMID:22768388
- elp3 (elongator complex histone acetyltransferase subunit Elp3): involved in, NAS PMID:22768388
- elp2 (elongator complex subunit Elp2): involved in, NAS PMID:22768388
- elp4 (elongator complex subunit Elp4): involved in, NAS PMID:22768388
- elp6 (elongator complex subunit Elp6): involved in, NAS PMID:22768388

Genes annotated directly: involved in, IBA (5):
hpm1, puf6, yml6, mrpl1, gcn1

Genes annotated directly: involved in, IEA (5):
cbp7, cbp8, mrh5, mtf2, sls1

Complexes and other annotated entities (3):
- 37S mitochondrial small ribosomal subunit: involved in, IEA
- 54S mitochondrial large ribosomal subunit: involved in, IEA
- Elongator holoenzyme complex: involved in, NAS PMID:22768388

Further genes annotated to more specific terms (62):
ppr4, cpc2, SPOM_SPACUNK4.13C, dph1, ofd1, eap1, nst1, dom34, rpl1601, ctu2, psk1, ppa1, dph6, itt1, tif222, rpl501, tif223, tif224, upf3, gcn2, rpl1603, mei2, tif51, gcn3, efm4,
byr3, not1, dph4, rpl1602, mmd1, ulp2, mpd2, guf1, hri2, dph2, oga1, dph5, dbl3, dys1, ste13, set13, jmj1, rpl502, ppr10, tif225, mrpl23, hbs1, slr1, efm2, sum3,
tac1, mpa1, tif512, tor2, abh1, ssp2, SPOM_SPAC27E2.03C, sum2, pdc2, sty1, yih1, hri1

GO term: regulation of translation
Any process that modulates the frequency, rate or extent of the chemical reactions and pathways resulting in the formation of proteins by the translation of mRNA or circRNA.
Identifier: GO:0006417
Synonyms: regulation of protein anabolism; regulation of protein biosynthesis; regulation of protein formation; regulation of protein synthesis
Parent terms: is a post-transcriptional regulation of gene expression; is a regulation of protein metabolic process
Regulates: regulates translation
Child terms with annotated genes: regulation of translational initiation (21); regulation of translational elongation (8); regulation of translational termination (3); negative regulation of translation (21); regulation of translation in response to stress (9); positive regulation of translation (23); regulation of mitochondrial translation (2); regulation of cytoplasmic translation (33)
